Organism: Homo sapiens
Source: miEAA, NPInter precursor

microRNAs (2):
- hsa-mir-107
- hsa-mir-421

microRNA set: RP1-158P9.1
